Organism: Gallus gallus
Source: miEAA, miRBase Cluster precursor

microRNAs (4):
gga-mir-1583, gga-mir-2131, gga-mir-2954, gga-mir-7438

microRNA set: chrZ 70733043 70775613
